immunodeficiency 64
Homo sapiens, Alliance of Genome Resources disease annotations

A T cell, B cell, and NK cell deficiency characterized by variably decreased numbers of T cells, lesser deficiencies of B and NK cells, decreased phosphorylation of the extracellular-signal-regulated serine kinase ERK in T and B cells, and onset in early childhood of recurrent bacterial, viral, and fungal infections that has material basis in homozygous or compound heterozygous mutation in the RASGRP1 gene on chromosome 15q14.

Identifier: DOID:0111980
Synonyms: IMD64; immunodeficiency-64 with lymphoproliferation; RASGRP1-RELATED CONDITION
Parent terms: is a autosomal recessive disease; is a T cell, B cell, and NK cell deficiency
Evidence codes: IAGP association of genotype and phenotype

Associated genes (1):
- RASGRP1 (RAS guanyl releasing protein 1): implicated, IAGP
